Organism: Homo sapiens
Source: Gene Ontology annotations
Aspect: molecular function
Evidence codes: IBA biological aspect of ancestor; IDA direct assay; IEA electronic annotation; ISS sequence or structural similarity

Genes annotated directly (1):
- FTCD: enables, IDA PMID:12815595; IEA; ISS; IBA

GO term: glutamate formimidoyltransferase activity
Catalysis of the reaction: 5-formimidoyltetrahydrofolate + L-glutamate = tetrahydrofolate + N-formimidoyl-L-glutamate.
Identifier: GO:0030409
Synonyms: glutamate formiminotransferase activity
Parent terms: is a hydroxymethyl-, formyl- and related transferase activity
